Organism: Homo sapiens
Source: Harmonizome dataset HPO Gene-Disease Associations
Set type: phenotype
Association: gene-phenotype associations by mapping disease genes to disease phenotypes
Measurement: association by data aggregation

Genes (20):
HDAC4, KCNQ1OT1, PALB2, BUB1B, GPC4, IGF2, DIS3L2, BUB1, H19, CDC73, NSD1, CEP57, BRCA2, GPC3, CDKN1C, TRIM37, BUB3, TP53, PIK3CA, WT1

Set: nephroblastoma (wilms tumor)
Link: http://compbio.charite.de/hpoweb/showterm?id=HP:0002667
